Organism: Homo sapiens
Source: miEAA, miRWalk GO mature

microRNAs (31):
hsa-let-7g hsa-miR-370-3p hsa-let-7e hsa-let-7c hsa-miR-204-5p hsa-let-7e-5p hsa-let-7g-5p hsa-miR-19b-3p hsa-let-7c-5p hsa-let-7b-5p hsa-miR-92a-3p hsa-miR-760 hsa-miR-181a-5p hsa-let-7d-5p hsa-miR-34a-5p hsa-miR-374a-5p hsa-miR-3144-3p hsa-miR-100-5p hsa-miR-34c-5p hsa-miR-34b-3p hsa-let-7f-5p hsa-miR-18a-5p hsa-miR-421 hsa-miR-125b-5p hsa-let-7a-5p
hsa-miR-26a-5p hsa-miR-101-3p hsa-miR-98-5p hsa-let-7b hsa-miR-185-5p hsa-miR-101-5p

microRNA set: GO0004677 dna dependent protein kinase activity
